nhr-179 (NR LBD domain-containing protein)
Caenorhabditis elegans, TFLink, small- and large-scale evidence

Targets (2):
pck-2, wrt-3
